Organism: Homo sapiens
Source: Human Phenotype Ontology gene annotations

Genes with this phenotype in their diseases (1):
- CNOT1 (CCR4-NOT transcription complex subunit 1): Pancreatic agenesis-holoprosencephaly syndrome (ORPHA:556955, frequent)

Phenotype: Decreased circulating lipoprotein lipase concentration
Reduction in the level of lipoprotein lipase in the blood.
Identifier: HP:0031209
Synonyms: Decreased lipoprotein lipase level
Parent terms: is a Abnormal circulating lipoprotein lipase concentration
